Organism: Homo sapiens
Source: Enrichr library HuBMAP ASCT plus B augmented w RNAseq Coexpression
Set type: marker genes of a cell type
Resource: https://hubmapconsortium.github.io/ccf-asct-reporter/

Genes (103):
A4GALT, ADCY6, ADIRF, AGRN, ALDH1A3, AMOTL2, ANO1, AQP1, ARHGEF16, ARHGEF17, ARHGEF37, ASS1, BCAR1, BDKRB2, BOK, C11orf52, CASKIN2, CDC42EP1, CDC42EP5, CEP170B, CNOT12, COL16A1, CRYAB, CTNND1, DAB2IP,
DDR1, DOCK6, EFEMP1, EFNA1, EGFR, EPAS1, EPB41L1, EPHA2, EPHX1, EPS8L2, FKBP9, GIPC1, GJB3, GNA11, GNG12, GPC1, GRB7, HR, HSPB1, HSPB8, HSPG2, IL17RC, IL20RA, ITGB4, JUP,
KIAA1217, KIF1C, KRT17, KRT19, LAMA3, LAMA5, LAMB2, LAMB3, LRIG3, LRP5, MAP3K6, MICALL2, MST1R, MUC1, MYO1C, NBL1, NHERF2, NHSL3, PACSIN3, PERP, PKP3, PLXNB1, PPIC, PTPN21, PTPRF,
PTPRU, RHBDF1, RHOD, RTKN, S100A13, S100A14, S100A16, SDC1, SDC4, SEMA3F, SHB, SIX5, SLC39A8, SLC44A3, SLC4A11, SLC9A3, SLCO2A1, SNX33, SOD3, TACSTD2, TEAD3, TMEM125, TMEM54, TNS2, TRIM29,
TSPAN1, VWA1, YAP1

Gene list: Descending Thin Limb Cell Type 2 (id:163)
